Organism: Mus musculus (genes given as human orthologs)
Source: Harmonizome dataset MPO Gene-Phenotype Associations
Set type: phenotype
Association: gene-phenotype associations from phenotyping studies of knockout mice
Measurement: association by various assays depending on phenotype

Genes (10):
- ACHE (acetylcholinesterase (Yt blood group))
- DRD2 (dopamine receptor D2)
- LEPR (leptin receptor)
- MUC5B (mucin 5B, oligomeric mucus/gel-forming)
- NDN (necdin, MAGE family member)
- P2RX2 (purinergic receptor P2X 2)
- PBX3 (PBX homeobox 3)
- PHOX2B (paired like homeobox 2B)
- PKDCC (protein kinase domain containing, cytoplasmic)
- SLC5A3 (solute carrier family 5 member 3)

Gene set: decreased pulmonary ventilation
reduction in the respiratory minute volume, or the total volume of gas per minute inspired or expired expressed in liters per minute; refers to the exchange of air between the total respiratory space and the environment (Mammalian Phenotype Ontology, MP_0005576)
Link: http://www.informatics.jax.org/searches/Phat.cgi?id=MP:0005576
